Organism: Caenorhabditis elegans
Source: WormEnrichr library GO Biological Process 2018
Set type: genes annotated to a Gene Ontology biological process

Genes (11):
- chst-1 (Carbohydrate sulfotransferase chst-1)
- glct-1 (Galactosylgalactosylxylosylprotein 3-beta-glucuronosyltransferase)
- glct-2 (Galactosylgalactosylxylosylprotein 3-beta-glucuronosyltransferase)
- glct-3 (Galactosylgalactosylxylosylprotein 3-beta-glucuronosyltransferase)
- glct-4 (Galactosylgalactosylxylosylprotein 3-beta-glucuronosyltransferase)
- glct-5 (Galactosylgalactosylxylosylprotein 3-beta-glucuronosyltransferase)
- glct-6 (Galactosylgalactosylxylosylprotein 3-beta-glucuronosyltransferase)
- sqv-3 (Xylosylprotein 4-beta-galactosyltransferase)
- sqv-6 (Xylosyltransferase sqv-6;protein xylosyltransferase)
- sqv-7 (UDP-sugar transporter sqv-7)
- sqv-8 (Galactosylgalactosylxylosylprotein 3-beta-glucuronosyltransferase sqv-8)

Gene set: chondroitin sulfate proteoglycan biosynthetic process (GO:0050650)
